stomach (part 3 of 7)
Mus musculus, Alliance of Genome Resources curated wild-type expression

Identifier: EMAPA:17021
Parent terms: part of gut; part of foregut
Child terms with annotated genes: stomach mesenchyme (111); stomach epithelium (249); stomach mesentery (498); stomach vascular element (3); stomach glandular region (60); stomach proventricular region (76); stomach pyloric region (464); stomach fundus (463); stomach lumen (7); body of stomach (6); stomach cardiac region (8); stomach region (599); stomach wall (114); stomach muscularis externa (14); limiting ridge of stomach (1)
Aspect: anatomical structure
Further genes annotated only to more specific terms: 475

Genes expressed here, continued:
- Gins1: (TS22, RNA in situ) PMID:14681479
- Rcc2: (TS28, knock-in reporter) PMID:24194600; (TS23, RNA in situ) PMID:21267068
- Csf1: (TS28, RT-PCR) PMID:20504948
- Cct8: (TS28, RT-PCR) PMID:12466854
- Wsb2: (TS28, knock-in reporter) PMID:24194600
- Ntn1: (TS20, knock-in reporter) PMID:40578544; (TS21, knock-in reporter) PMID:40578544; 2 more
- Ikzf3: (TS28, knock-in reporter) PMID:24194600
- Hnrnpd: (TS28, western) PMID:11103939
- Gpa33: (TS28, northern) PMID:10960348
- Pcyt1a (phosphate cytidylyltransferase 1, choline, alpha isoform): (TS28, RT-PCR) PMID:12842190
- Capn5: (TS28, RT-PCR)
- Antkmt: (TS28, knock-in reporter) PMID:24194600
- Gpr12: (TS26, RNA in situ) PMID:12574419
- Magi3: (TS28, RT-PCR) PMID:15652357
- Il6ra: (TS28, knock-in reporter) PMID:24194600
- Ikzf5 (IKAROS family zinc finger 5): (TS28, knock-in reporter) PMID:24194600
- Stk25: (TS22, RNA in situ) PMID:14681479
- Mirc6: (TS28, RT-PCR) PMID:29337408
- Sema3c: (TS22, RNA in situ) PMID:14681479
- Ptgis: (TS22, RNA in situ) PMID:14681479
- Fzd1: (TS23, RNA in situ) PMID:21267068; (TS28, RT-PCR)
- Frat2: (TS22, RNA in situ) PMID:14681479
- Golga4: (TS22, RNA in situ) PMID:14681479
- Ippk: (TS28, knock-in reporter) PMID:24194600
- Gnat3: (TS28, RT-PCR) PMID:24367558
- Ces1d: (TS22, RNA in situ) PMID:14681479
- Mettl22: (TS28, knock-in reporter) PMID:24194600
- Ogt: (TS22, RNA in situ) PMID:14681479
- Slc25a37: (TS28, northern) PMID:16511496
- Nnat (neuronatin): (TS23, RNA in situ) PMID:21267068
- Dip2a: (TS22, RNA in situ) PMID:14681479; (TS28, RT-PCR) PMID:20861081; 2 more
- Kif11: (TS22, RNA in situ) PMID:14681479
- Ndufb10: (TS22, RNA in situ) PMID:14681479
- Rock1: (TS28, RT-PCR) PMID:17606625; (TS28, northern) PMID:8772201
- Plxna3: (TS22, RNA in situ) PMID:14681479
- Sod2: (TS25, RNA in situ) PMID:21710439
- Ackr4 (atypical chemokine receptor 4): (TS28, RT-PCR)
- Ube2m: (TS28, knock-in reporter) PMID:24194600
- Sp4: (TS21, RNA in situ) PMID:8660867
- Npepps: (TS22, RNA in situ) PMID:14681479
- Pde1b: (TS22, RNA in situ) PMID:17953485; (TS22, RNA in situ) PMID:14681479; 1 more
- Dpf2: (TS22, RNA in situ) PMID:14681479
- Try4: (TS28, knock-in reporter) PMID:24194600
- Mir205: (TS22, knock-in reporter) PMID:24116130; (TS26, RT-PCR) PMID:24116130; 1 more
- Sdc1: (TS23, RNA in situ) PMID:21267068; (TS22, immunohistochemistry) PMID:7867507
- Inmt: (TS22, RNA in situ) PMID:14681479
- Tpsb2 (tryptase beta 2): (TS28, RT-PCR) PMID:14583634
- Bmpr1a: (TS17, RNA in situ) PMID:19393343; (TS21, RNA in situ) PMID:32878924; 1 more
- Large2: (TS23, RNA in situ) PMID:21267068
- Cdx2 (caudal type homeobox 2): (TS22, RNA in situ) PMID:19877272
- Pigh: (TS28, knock-in reporter) PMID:24194600
- Sfi1: (TS23, RNA in situ) PMID:21267068
- Ntaq1: (TS28, knock-in reporter) PMID:24194600
- Vamp2: (TS22, RNA in situ) PMID:14681479
- Nacad: (TS23, RNA in situ) PMID:21267068
- Tsc22d1: (TS22, RNA in situ) PMID:14681479; (TS21, RNA in situ) PMID:10473130
- Pold3: (TS22, RNA in situ) PMID:14681479
- Ascc2: (TS28, knock-in reporter) PMID:24194600
- Nfatc3: (TS28, knock-in reporter) PMID:24194600
- Atf7ip2: (TS22, RT-PCR) PMID:16850184
- Enox1: (TS28, knock-in reporter) PMID:24194600
- Syt13: (TS22, RNA in situ) PMID:14681479
- Pnn: (TS22, immunohistochemistry) PMID:16427813; (TS28, northern) PMID:16427813; 3 more
- Trerf1: (TS28, northern) PMID:12556907
- Melk: (TS22, RNA in situ) PMID:14681479; (TS23, RNA in situ) PMID:21267068
- Sst: (TS28, immunohistochemistry) PMID:21220053; (TS28, knock-in reporter) PMID:24194600
- Ccnyl1: (TS28, western) PMID:27203244
- Pgrmc1: (TS22, RNA in situ) PMID:14681479
- Sacm1l: (TS28, knock-in reporter) PMID:24194600
- Prokr1: (TS28, knock-in reporter) PMID:24194600
- Gan: (TS22, RNA in situ) PMID:14681479
- Synrg (synergin, gamma): (TS28, knock-in reporter) PMID:24194600
- Kcnj10: (TS28, knock-in reporter) PMID:24194600
- Mmp16 (matrix metallopeptidase 16): (TS28, RT-PCR); (TS28, knock-in reporter) PMID:24194600
- Crabp2: (TS21, RNA in situ) PMID:1333403
- Tenm3: (TS22, RNA in situ) PMID:14681479
- Gabra3: (TS28, RT-PCR)
- Pard6g (par-6 family cell polarity regulator gamma): (TS23, RNA in situ) PMID:21267068
- Aif1l: (TS28, knock-in reporter) PMID:24194600
- Polr3h: (TS22, RNA in situ) PMID:14681479
- Tfe3: (TS28, RT-PCR) PMID:12652657
- Gnpnat1: (TS22, RNA in situ) PMID:14681479
- Agpat4 (1-acylglycerol-3-phosphate O-acyltransferase 4): (TS28, knock-in reporter) PMID:24194600
- Lmod3 (leiomodin 3 (fetal)): (TS28, RT-PCR) PMID:22157009
- Gpr17: (TS23, RNA in situ) PMID:21267068
- Pde8a: (TS28, knock-in reporter) PMID:24194600
- Esd: (TS22, RNA in situ) PMID:14681479
- Chrna4: (TS22, RNA in situ) PMID:14681479; (TS22, RNA in situ) PMID:17953485
- Gata6: (TS23, RNA in situ) PMID:21267068; (TS28, northern) PMID:8660897; 1 more
- Gsdmd: (TS28, northern) PMID:17350798
- Faah: (TS23, RNA in situ) PMID:21267068
- Dab1: (TS22, RNA in situ) PMID:14681479
- AA986860: (TS23, RNA in situ) PMID:21267068
- Tacr3: (TS22, RNA in situ) PMID:14681479
- Brk1: (TS28, northern) PMID:20861187
- G3bp1: (TS28, knock-in reporter) PMID:24194600; (TS22, RNA in situ) PMID:14681479
- Pirt: (TS28, western) PMID:18455988; (TS23, RNA in situ) PMID:21267068; 1 more
- Lrrcc1 (leucine rich repeat and coiled-coil domain containing 1): (TS28, knock-in reporter) PMID:24194600
- Klk8: (TS20, RNA in situ) PMID:9487112; (TS28, northern) PMID:9487112; 1 more
- Sdhb: (TS22, RNA in situ) PMID:17626619; (TS22, RNA in situ) PMID:14681479
- Isx (intestine specific homeobox): (TS28, RT-PCR) PMID:16971476; (TS25, RT-PCR) PMID:16971476; 3 more
- Cited4: (TS28, knock-in reporter) PMID:24194600
- Uchl1: (TS28, knock-in reporter) PMID:24194600; (TS28, RT-PCR); 2 more
- Gsdmc2: (TS28, northern) PMID:17350798
- Bdh2: (TS22, RNA in situ) PMID:14681479
- Med24: (TS28, northern) PMID:12093747
- Cldn22: (TS23, RT-PCR) PMID:22275141
- Rap2b: (TS28, knock-in reporter) PMID:24194600
- Bex3: (TS21, RT-PCR) PMID:25143383; (TS28, RT-PCR) PMID:25143383
- Flot1: (TS22, RNA in situ) PMID:14681479
- Krt17: (TS28, knock-in reporter) PMID:24194600
- Mboat1: (TS23, RNA in situ) PMID:21267068; (TS22, RNA in situ) PMID:14681479
- Akt1: (TS28, western) PMID:20665729; (TS27, western) PMID:16287854; 1 more
- Gabpb1: (TS28, northern) PMID:15656975; (TS28, RT-PCR) PMID:15656975
- Golga3: (TS28, knock-in reporter) PMID:24194600
- P2rx3: (TS22, immunohistochemistry) PMID:12351197
- Oat: (TS22, RNA in situ) PMID:14681479
- Mpp1: (TS22, RNA in situ) PMID:17584769
- Pkp4: (TS28, knock-in reporter) PMID:24194600
- Gjb2: (TS27, nuclease S1) PMID:2060697; (TS25, nuclease S1) PMID:2060697; 1 more
- Ypel3: (TS28, knock-in reporter) PMID:24194600
- Adh1: (TS28, northern) PMID:7748347
- Asb4: (TS23, RNA in situ) PMID:21267068; (TS22, RNA in situ) PMID:14681479
- Zzef1: (TS28, knock-in reporter) PMID:24194600
- Plk1: (TS28, western) PMID:21772266; (TS28, northern) PMID:21772266
- Retreg2: (TS28, northern) PMID:19838196
- Eif1b: (TS28, knock-in reporter) PMID:24194600
- Rint1: (TS28, knock-in reporter) PMID:24194600
- Pafah1b1: (TS22, RNA in situ) PMID:14681479
- Myh9: (TS26, RT-PCR) PMID:29932067; (TS28, western) PMID:14594953; 1 more
- Rabggtb: (TS28, northern) PMID:7544156
- Tes: (TS23, RNA in situ) PMID:21267068
- Slc6a8: (TS22, RNA in situ) PMID:14681479
- Cyp2c23: (TS28, knock-in reporter) PMID:24194600
- Dpm3 (dolichyl-phosphate mannosyltransferase polypeptide 3): (TS28, knock-in reporter) PMID:24194600
- 4930563E22Rik: (TS28, knock-in reporter) PMID:24194600
- Rab27b: (TS23, RNA in situ) PMID:21267068; (TS28, knock-in reporter) PMID:24194600
- Pbxip1: (TS23, RNA in situ) PMID:21267068
- Stac: (TS28, RT-PCR) PMID:23818578
- Lyzl4: (TS23, RNA in situ) PMID:21267068
- Ifi30: (TS23, RNA in situ) PMID:21267068
- Creb3l1: (TS23, RNA in situ) PMID:21267068
- Rhpn1: (TS28, knock-in reporter) PMID:24194600
- Snx31: (TS23, RNA in situ) PMID:21267068
- C1qtnf7: (TS28, knock-in reporter) PMID:24194600
- Cpz: (TS22, RNA in situ) PMID:14681479
- Prex2: (TS23, RNA in situ) PMID:21267068
- Slc7a3: (TS28, RT-PCR) PMID:36528691
- Vwc2l: (TS28, RT-PCR) PMID:19852960
- Pdpn: (TS28, knock-in reporter) PMID:24194600
- Cacna1d: (TS22, RNA in situ) PMID:19959638; (TS23, RNA in situ) PMID:21267068
- Ptges2: (TS22, RNA in situ) PMID:14681479
- Gng3: (TS23, RNA in situ) PMID:21267068
- Lmod2: (TS28, RT-PCR) PMID:22157009
- Gfod1: (TS28, knock-in reporter) PMID:24194600
- Mrps18c: (TS28, knock-in reporter) PMID:24194600
- Lypla2: (TS22, RNA in situ) PMID:14681479
- Tdrd12: (TS28, northern) PMID:12787504
- Dnmt3b: (TS22, RNA in situ) PMID:14681479; (TS28, northern) PMID:12801642
- Stx3: (TS28, knock-in reporter) PMID:24194600
- Dcxr: (TS28, knock-in reporter) PMID:24194600
- Cdca7l: (TS23, RNA in situ) PMID:21267068
- Mapkapk2: (TS28, RT-PCR); (TS28, knock-in reporter) PMID:24194600
- Myb (Myb proto-oncogene, transcription factor): (TS28, knock-in reporter) PMID:24194600; (TS22, RNA in situ) PMID:14681479; 1 more
- Manba: (TS22, RNA in situ) PMID:14681479
- Syt10: (TS22, RNA in situ) PMID:14681479
- Dmap1: (TS28, knock-in reporter) PMID:24194600
- Paics (phosphoribosylaminoimidazole carboxylase, phosphoribosylaminoribosylaminoimidazole, succinocarboxamide synthetase): (TS22, RNA in situ) PMID:14681479
- Svep1 (sushi, von Willebrand factor type A, EGF and pentraxin domain containing 1): (TS23, RNA in situ) PMID:21267068; (TS28, knock-in reporter) PMID:24194600
- Dmp1 (dentin matrix protein 1): (TS28, knock-in reporter) PMID:24194600
- Chil3: (TS28, RT-PCR) PMID:25294623
- Tas2r108: (TS28, RT-PCR) PMID:24367558
- Flii: (TS28, knock-in reporter) PMID:24194600
- Celf4 (CUGBP, Elav-like family member 4): (TS28, western) PMID:11158314
- Nwd1: (TS28, western) PMID:30004576
- Asf1a: (TS28, knock-in reporter) PMID:24194600
- Zfp961: (TS28, knock-in reporter) PMID:24194600
- Chkb: (TS22, RNA in situ) PMID:14681479
- Krt6a: (TS23, RNA in situ) PMID:21267068
- Susd6 (sushi domain containing 6): (TS28, knock-in reporter) PMID:24194600
- Uqcr11: (TS22, RNA in situ) PMID:14681479
- Gsdmc4: (TS28, northern) PMID:17350798
- Mgp (matrix Gla protein): (TS22, RNA in situ) PMID:14681479
- Sack1f: (TS23, RNA in situ) PMID:21267068
- Ffar3: (TS28, RT-PCR) PMID:21518883
- Itgb6: (TS23, RNA in situ) PMID:21267068
- Hoxa7: (TS25, RT-PCR) PMID:16971476; (TS21, RT-PCR) PMID:16971476; 2 more
- Gck: (TS22, RNA in situ) PMID:17626619
- Smim11: (TS28, knock-in reporter) PMID:24194600; (TS28, RT-PCR) PMID:12466854; 1 more
- Ap1g1: (TS28, knock-in reporter) PMID:24194600
- Slc16a3: (TS28, RT-PCR) PMID:31202927
- Dip2b: (TS28, western) PMID:32153366
- A2ml1: (TS28, RT-PCR) PMID:30899053
- Sptlc2: (TS22, RNA in situ) PMID:14681479
- Gnai2: (TS22, RNA in situ) PMID:14681479
- Runx3: (TS28, immunohistochemistry) PMID:15514019; (TS22, RNA in situ) PMID:14681479; 1 more
- Furin (furin, paired basic amino acid cleaving enzyme): (TS28, knock-in reporter) PMID:24194600; (TS28, RT-PCR) PMID:18664504
- Cyp4f13: (TS22, RNA in situ) PMID:14681479
- Smim8: (TS28, knock-in reporter) PMID:24194600
- Rft1: (TS28, knock-in reporter) PMID:24194600
- Esyt3: (TS28, RT-PCR) PMID:25486202; (TS28, RT-PCR) PMID:27399837; 1 more
- Slbp: (TS28, RT-PCR) PMID:26159997
- Rpn2 (ribophorin II): (TS22, RNA in situ) PMID:14681479
- Ednra: (TS28, RT-PCR) PMID:10194519; (TS28, knock-in reporter) PMID:24194600
- Lars1: (TS22, RNA in situ) PMID:14681479
- Sult2a1: (TS28, RT-PCR) PMID:12639899
- Dld: (TS22, RNA in situ) PMID:14681479; (TS22, RNA in situ) PMID:17626619
- Col4a1: (TS22, RNA in situ) PMID:14681479
- Gpr151: (TS28, RT-PCR)
- Cbx1: (TS22, RNA in situ) PMID:14681479; (TS28, northern); 1 more
- Sptan1 (spectrin alpha, non-erythrocytic 1): (TS23, RNA in situ) PMID:21267068
- Pkd2l2: (TS28, knock-in reporter) PMID:24194600
- Fgfr1: (TS22, RNA in situ) PMID:14681479
- Plcb3 (phospholipase C, beta 3): (TS22, RNA in situ) PMID:14681479
- Dcps: (TS23, RNA in situ) PMID:21267068; (TS28, knock-in reporter) PMID:24194600
- M6pr: (TS25, RNA in situ) PMID:1319896
- Aldh1a1: (TS28, western) PMID:10570467; (TS22, RNA in situ) PMID:14681479
- Ncam1: (TS23, RNA in situ) PMID:21267068
- Dppa5a: (TS28, northern) PMID:12787504
- Slit3: (TS27, RT-PCR) PMID:23161783; (TS25, RT-PCR) PMID:23161783; 5 more
- Impact: (TS26, RT-PCR) PMID:32324833
- Sdc4: (TS28, knock-in reporter) PMID:24194600; (TS23, RNA in situ) PMID:21267068
- Jun: (TS22, RNA in situ) PMID:14681479
- Ciz1: (TS28, RT-PCR) PMID:22366453
- Chrna5: (TS23, RNA in situ) PMID:21267068
- Lef1: (TS22, RNA in situ) PMID:14681479
- Lurap1l: (TS23, RNA in situ) PMID:21267068
- Map2k3 (mitogen-activated protein kinase kinase 3): (TS22, RNA in situ) PMID:14681479
- Kif2c: (TS28, knock-in reporter) PMID:24194600
- Hes6 (hairy and enhancer of split 6): (TS22, RNA in situ) PMID:14681479
- Dars2: (TS22, RNA in situ) PMID:14681479
- Ficd: (TS28, knock-in reporter) PMID:24194600
- Ppp6r2: (TS28, knock-in reporter) PMID:24194600
- Proser2: (TS23, RNA in situ) PMID:21267068
- Chst7: (TS28, northern) PMID:10913333
- Timp3 (tissue inhibitor of metalloproteinase 3): (TS28, northern) PMID:11052264; (TS28, knock-in reporter) PMID:24194600
- Ptger1: (TS28, RT-PCR)
- Cenpf: (TS22, RNA in situ) PMID:14681479
- Dgkg: (TS22, RNA in situ) PMID:14681479
- Cdk5: (TS22, RNA in situ) PMID:14681479
- Gbgt1: (TS28, knock-in reporter) PMID:24194600
- AU040320: (TS23, RNA in situ) PMID:21267068
- Plau: (TS28, knock-in reporter) PMID:24194600
- Onecut1: (TS25, RT-PCR) PMID:12702762
- Ugp2: (TS22, RNA in situ) PMID:14681479; (TS23, RNA in situ) PMID:21267068
- Lrrc58: (TS26, RT-PCR) PMID:41213800
- Ndufv1: (TS28, knock-in reporter) PMID:24194600
- Asprv1: (TS28, northern) PMID:16837463
- Tnk1 (tyrosine kinase, non-receptor, 1): (TS28, knock-in reporter) PMID:24194600
- Cox6c: (TS22, RNA in situ) PMID:14681479
- Yars1: (TS22, RNA in situ) PMID:14681479
- Krt2: (TS23, RNA in situ) PMID:21267068
- Ptch2: (TS28, knock-in reporter) PMID:24194600; (TS28, RT-PCR); 1 more
- Cops7a: (TS28, knock-in reporter) PMID:24194600
- Abcb8: (TS22, RNA in situ) PMID:14681479
- Serpinb12: (TS28, knock-in reporter) PMID:24194600
- Prss2: (TS23, northern) PMID:2294404
- Hells: (TS28, knock-in reporter) PMID:24194600
- Plac9: (TS23, RNA in situ) PMID:21267068
- Prg3: (TS28, knock-in reporter) PMID:24194600
- Adamts5 (ADAM metallopeptidase with thrombospondin type 1 motif 5): (TS28, RT-PCR); (TS22, RNA in situ) PMID:14681479
- Fgf5: (TS22, RNA in situ) PMID:14681479
- Cblif: (TS25, RT-PCR) PMID:26057579; (TS25, RT-PCR) PMID:15809042
- Lmbr1l: (TS28, RT-PCR)
- Fgf2: (TS22, RNA in situ) PMID:14681479
- Myo5a: (TS28, RT-PCR) PMID:28077597
- Sox11: (TS22, knock-in reporter) PMID:15254231; (TS22, RNA in situ) PMID:14681479
- Utrn (utrophin): (TS23, RNA in situ) PMID:21267068; (TS20, RNA in situ) PMID:7731967
- Gfra1 (glial cell line derived neurotrophic factor family receptor alpha 1): (TS23, RNA in situ) PMID:21267068
- Esyt1: (TS28, RT-PCR) PMID:25486202; (TS28, RT-PCR) PMID:27399837
- Foxl1: (TS28, RNase protection) PMID:7689224; (TS22, RNA in situ) PMID:14681479
- Fasn: (TS22, RNA in situ) PMID:14681479
- Son: (TS22, RNA in situ) PMID:14681479; (TS28, RT-PCR) PMID:12466854
- Prpf6: (TS28, knock-in reporter) PMID:24194600
- Mtus1: (TS22, RT-PCR) PMID:24288149
- Aldh9a1: (TS22, RNA in situ) PMID:14681479
- Hhipl1: (TS28, knock-in reporter) PMID:24194600
- Ptprc: (TS21, immunohistochemistry) PMID:32878924
- Mapk8: (TS26, western) PMID:12015964
- Fdft1 (farnesyl diphosphate farnesyl transferase 1): (TS23, RNA in situ) PMID:21267068; (TS22, RNA in situ) PMID:14681479
- Cnih1: (TS22, RNA in situ) PMID:14681479
- Sars2: (TS22, RNA in situ) PMID:14681479
- Idh3b: (TS22, RNA in situ) PMID:14681479; (TS22, RNA in situ) PMID:17626619
- Clec2e: (TS23, RNA in situ) PMID:21267068
- Camk2n1: (TS28, RT-PCR) PMID:20693275
- Sox30 (SRY (sex determining region Y)-box 30): (TS21, RT-PCR) PMID:10359848
- Pax7: (TS22, RNA in situ) PMID:17953485; (TS22, RNA in situ) PMID:14681479
- Ak3: (TS22, RNA in situ) PMID:14681479
- Wars1: (TS28, knock-in reporter) PMID:24194600; (TS22, RNA in situ) PMID:14681479
- Grik2: (TS23, RNA in situ) PMID:21267068
- Plat: (TS28, knock-in reporter) PMID:24194600
- Rab40c: (TS28, knock-in reporter) PMID:24194600
- Ptgs1: (TS22, RNA in situ) PMID:14681479
- Lrrk2: (TS28, northern) PMID:18045479
- Camta2: (TS28, knock-in reporter) PMID:24194600
- Scara5: (TS17, western) PMID:40468068
- Smpd3: (TS22, RNA in situ) PMID:14681479; (TS23, RNA in situ) PMID:21267068
- Dcn: (TS22, RNA in situ) PMID:14681479; (TS28, northern) PMID:11152695
- Cspg4 (chondroitin sulfate proteoglycan 4): (TS28, knock-in reporter) PMID:24194600
- Sec11c: (TS22, RNA in situ) PMID:14681479
- Sack1b: (TS23, RNA in situ) PMID:21267068
- Ripply3: (TS28, RT-PCR) PMID:12466854
- Entpd6: (TS22, RNA in situ) PMID:14681479
- Wnk1: (TS22, RNA in situ) PMID:14681479
- Rab13: (TS21, RNA in situ) PMID:41155247
- Hnrnpab (heterogeneous nuclear ribonucleoprotein A/B): (TS28, knock-in reporter) PMID:24194600
- Emilin3 (elastin microfibril interfacer 3): (TS27, RT-PCR) PMID:22334695; (TS28, knock-in reporter) PMID:24194600
- Eras: (TS28, RT-PCR) PMID:28117393; (TS28, northern) PMID:12787504
- Ppt2: (TS28, knock-in reporter) PMID:24194600
- Ezh1 (enhancer of zeste 1 polycomb repressive complex 2 subunit): (TS28, RT-PCR) PMID:40923763
- Gde1: (TS23, RNA in situ) PMID:21267068
- Hk3: (TS22, RNA in situ) PMID:17626619
- Asns: (TS22, RNA in situ) PMID:14681479; (TS23, RNA in situ) PMID:21267068
- Hnrnpc: (TS28, knock-in reporter) PMID:24194600
- Dsc2: (TS23, RNA in situ) PMID:21267068
- Ndfip1 (Nedd4 family interacting protein 1): (TS23, RNA in situ) PMID:21267068
- Dnajb12: (TS28, knock-in reporter) PMID:24194600
- Pde4dip: (TS22, RNA in situ) PMID:14681479; (TS28, knock-in reporter) PMID:24194600
- Slc12a2: (TS23, RNA in situ) PMID:21267068
- Pamr1: (TS23, RNA in situ) PMID:21267068
- Cpa6: (TS22, RNA in situ) PMID:15950771
- Tmem131l: (TS22, RNA in situ) PMID:17953485; (TS22, RNA in situ) PMID:14681479
- Igfl3: (TS28, knock-in reporter) PMID:24194600
- Prim1 (DNA primase, p49 subunit): (TS22, RNA in situ) PMID:14681479
- Macrod2: (TS28, RT-PCR) PMID:30619475
- Rabac1: (TS28, knock-in reporter) PMID:24194600
- Smpx: (TS22, RNA in situ) PMID:14681479
- Cnot9: (TS28, western) PMID:21741365
- Atp5f1b: (TS28, western) PMID:23889209; (TS22, RNA in situ) PMID:14681479
- Ppp2r5b: (TS23, RNA in situ) PMID:21267068
- Kit: (TS20, RNA in situ) PMID:1699718; (TS22, RNA in situ) PMID:14681479; 3 more
- Hand1: (TS22, RNA in situ) PMID:14681479
- Gap43: (TS23, RNA in situ) PMID:21267068
- Stk38: (TS28, knock-in reporter) PMID:24194600; (TS22, RNA in situ) PMID:14681479
- Cyp1b1: (TS22, RNA in situ) PMID:14681479
- Slc50a1: (TS28, knock-in reporter) PMID:24194600
- Tab2: (TS22, RNA in situ) PMID:14681479
- Gpr88: (TS22, RNA in situ) PMID:14681479
- Prkab2: (TS28, knock-in reporter) PMID:24194600
- Ganab: (TS22, RNA in situ) PMID:14681479
- Wtip: (TS28, knock-in reporter) PMID:24194600
- Sprr3: (TS28, knock-in reporter) PMID:24194600
- A530020G20Rik: (TS23, RNA in situ) PMID:21267068
- Mars2: (TS28, knock-in reporter) PMID:24194600
- Trim11: (TS28, northern) PMID:18275850
- Pkd1: (TS28, knock-in reporter) PMID:24194600
- Pam (peptidylglycine alpha-amidating monooxygenase): (TS23, RNA in situ) PMID:21267068
- Palb2: (TS28, knock-in reporter) PMID:24194600
- Glul: (TS22, RNA in situ) PMID:14681479
- Tuba1b: (TS27, northern) PMID:3839797; (TS28, northern) PMID:3839797
- Epcam: (TS23, RNA in situ) PMID:21267068; (TS22, RNA in situ) PMID:14681479; 1 more
- Sult2b1: (TS28, RT-PCR) PMID:12639899; (TS22, RNA in situ) PMID:14681479
- Eva1b (eva-1 homolog B): (TS23, RNA in situ) PMID:21267068
- Rec8: (TS22, RNA in situ) PMID:14681479; (TS23, RNA in situ) PMID:21267068
- Tox4: (TS28, knock-in reporter) PMID:24194600
- Tfdp2: (TS23, western) PMID:15282318
- Oplah: (TS28, knock-in reporter) PMID:24194600
- Atrip: (TS28, knock-in reporter) PMID:24194600
- Sh3bgr: (TS28, RT-PCR) PMID:12466854; (TS22, RNA in situ) PMID:14681479
- E2f6: (TS22, RNA in situ) PMID:14681479
- Dop1b: (TS28, RT-PCR) PMID:12466854
- Pisd: (TS22, RNA in situ) PMID:14681479
- Adh7: (TS28, RNA in situ) PMID:8892527
- Ppm1f: (TS28, RT-PCR)
- Pla2g4e: (TS22, RNA in situ) PMID:14681479
- Kcnj11: (TS28, knock-in reporter) PMID:24194600
- Stox2: (TS28, knock-in reporter) PMID:24194600
- Cxcl14: (TS28, RT-PCR) PMID:38338930
- Eps8l1: (TS28, northern) PMID:14565974; (TS28, knock-in reporter) PMID:24194600
- Cept1: (TS22, RNA in situ) PMID:14681479
- Ptpdc1: (TS28, knock-in reporter) PMID:24194600
- Tcf7: (TS22, RNA in situ) PMID:14681479
- Ca2: (TS22, RNA in situ) PMID:14681479
- Strn4: (TS28, knock-in reporter) PMID:24194600
- Hdac10 (histone deacetylase 10): (TS28, northern) PMID:11677242; (TS28, knock-in reporter) PMID:24194600
- Ccnd1: (TS28, immunohistochemistry) PMID:22264791; (TS28, RT-PCR) PMID:28077597
- Klf14 (Kruppel-like transcription factor 14): (TS28, knock-in reporter) PMID:24194600
- Chst3: (TS28, RT-PCR)
- Grik5: (TS28, RT-PCR)
- Fstl1: (TS28, RT-PCR) PMID:20861081; (TS28, knock-in reporter) PMID:24194600
- Gfra2 (glial cell line derived neurotrophic factor family receptor alpha 2): (TS21, RNA in situ) PMID:9448325
- Tcf21 (transcription factor 21): (TS19, RNA in situ) PMID:9545521; (TS17, RNA in situ) PMID:9545521; 2 more
- Gabrb2: (TS22, RNA in situ) PMID:14681479; (TS22, RNA in situ) PMID:17953485
- Il3: (TS19, RNA in situ) PMID:16890157
- Qki: (TS23, RNA in situ) PMID:21267068
- Tmbim1: (TS23, RNA in situ) PMID:21267068
- Ror1: (TS22, RNA in situ) PMID:14681479
- Isl1: (TS22, immunohistochemistry) PMID:21220053; (TS21, RT-PCR) PMID:21220053; 8 more
- Ndufb8: (TS22, RNA in situ) PMID:14681479
- Cfap298: (TS28, RT-PCR) PMID:12466854
- Aldh2: (TS22, RNA in situ) PMID:14681479
- Lamc2: (TS28, RNA in situ) PMID:8081888; (TS22, immunohistochemistry) PMID:8081888; 2 more
- Gmds: (TS22, RNA in situ) PMID:14681479; (TS23, RNA in situ) PMID:21267068
- Grik1: (TS28, knock-in reporter) PMID:24194600
- Rigi: (TS23, RNA in situ) PMID:21267068
- Hoxb7: (TS18, RT-PCR) PMID:16971476; (TS17, RNA in situ) PMID:1983116; 5 more
- Calm2: (TS22, RNA in situ) PMID:14681479
- Ugt1a1: (TS22, RNA in situ) PMID:14681479
- Mt1: (TS23, RNA in situ) PMID:21267068
- Cyb561 (cytochrome b-561): (TS28, knock-in reporter) PMID:24194600
- Phc3: (TS28, knock-in reporter) PMID:24194600
- Fbxo15: (TS28, northern) PMID:12787504
- Slc52a3: (TS28, RT-PCR) PMID:26976849
- Galr1: (TS28, RT-PCR)
- Steap2: (TS28, knock-in reporter) PMID:24194600
- Rassf6: (TS23, RNA in situ) PMID:21267068
- Slitrk6: (TS28, northern) PMID:14550773; (TS20, RNA in situ) PMID:14643680; 1 more
- Dhx29: (TS28, knock-in reporter) PMID:24194600
- Tmprss13: (TS28, RT-PCR)
- Gramd1c: (TS28, knock-in reporter) PMID:24194600
- Tpp1 (tripeptidyl peptidase I): (TS28, RT-PCR)
- Kank1: (TS23, RNA in situ) PMID:21267068
- Slc6a15: (TS23, RNA in situ) PMID:21267068
- Gfpt1: (TS22, RNA in situ) PMID:14681479; (TS28, knock-in reporter) PMID:24194600
- Aco1: (TS22, RNA in situ) PMID:17626619; (TS22, RNA in situ) PMID:14681479
- U2af1: (TS28, RT-PCR) PMID:12466854
- Rcan2: (TS28, RT-PCR) PMID:28077597
- Acvr1: (TS28, knock-in reporter) PMID:24194600
- Sat1: (TS22, RNA in situ) PMID:14681479
- Rab11fip5: (TS28, knock-in reporter) PMID:24194600
- Dlx2: (TS22, RNA in situ) PMID:16434237; (TS22, RNA in situ) PMID:14681479
- Panx2: (TS28, RT-PCR) PMID:31202927
- Bmp4: (TS17, RNA in situ) PMID:19393343; (TS28, knock-in reporter) PMID:24194600; 2 more
- Vps13c: (TS28, knock-in reporter) PMID:24194600
- Ugdh (UDP-glucose dehydrogenase): (TS22, RNA in situ) PMID:14681479
- Stag1: (TS22, RNA in situ) PMID:14681479
- Trim39: (TS28, knock-in reporter) PMID:24194600
- Il18 (interleukin 18): (TS28, knock-in reporter) PMID:24194600
- Cntf (ciliary neurotrophic factor): (TS22, RNA in situ) PMID:17953485; (TS22, RNA in situ) PMID:14681479
- Cdk16: (TS28, northern) PMID:1437147
- Parp8: (TS28, knock-in reporter) PMID:24194600; (TS23, RNA in situ) PMID:21267068
- Tmx2: (TS28, knock-in reporter) PMID:24194600
- Mmp15: (TS22, RNA in situ) PMID:14681479
- F8a: (TS23, RNA in situ) PMID:21267068
- Slx9: (TS28, RT-PCR) PMID:12466854
- Kctd12 (potassium channel tetramerisation domain containing 12): (TS28, northern) PMID:15357420
- Prune1: (TS28, knock-in reporter) PMID:24194600
- Dock11 (dedicator of cytokinesis 11): (TS28, knock-in reporter) PMID:24194600
- Hmx2 (H6 homeobox 2): (TS28, knock-in reporter) PMID:24194600
- Aldoc: (TS22, RNA in situ) PMID:17626619; (TS28, knock-in reporter) PMID:24194600
- Sulf1 (sulfatase 1): (TS22, RNA in situ) PMID:20503373
- Podn (podocan): (TS28, knock-in reporter) PMID:24194600
- Sgms2: (TS28, RT-PCR) PMID:31202927
- Tyw1: (TS28, knock-in reporter) PMID:24194600
- Vamp8: (TS28, knock-in reporter) PMID:24194600
- Eno2: (TS22, RNA in situ) PMID:17626619; (TS22, RNA in situ) PMID:14681479
- Nol4l: (TS28, knock-in reporter) PMID:24194600
- Tmem51: (TS28, knock-in reporter) PMID:24194600
- Pou2f3: (TS23, RT-PCR) PMID:16971476; (TS25, RT-PCR) PMID:16971476
- Slc27a3: (TS22, RNA in situ) PMID:14681479
- Dlc1: (TS28, RT-PCR) PMID:20199662
- Ywhae: (TS22, RNA in situ) PMID:14681479
- Cdh3: (TS22, RNA in situ) PMID:14681479
- Crispld2: (TS23, RNA in situ) PMID:21267068; (TS28, knock-in reporter) PMID:24194600
- Stambpl1: (TS23, RNA in situ) PMID:21267068
- Pglyrp3: (TS28, RT-PCR) PMID:15177568
- Bltp1: (TS28, knock-in reporter) PMID:24194600
- Ppil1: (TS23, RNA in situ) PMID:21267068
- Twf1: (TS22, RNA in situ) PMID:14681479
- Gm20544: (TS28, RT-PCR) PMID:36134711
- Nsun5: (TS28, knock-in reporter) PMID:24194600
- Dach1: (TS28, knock-in reporter) PMID:24194600; (TS23, RNA in situ) PMID:21267068
- Ctps2: (TS22, RNA in situ) PMID:14681479
- Diaph1 (diaphanous related formin 1): (TS28, RT-PCR) PMID:26272686
- Hecw1: (TS22, RNA in situ) PMID:14681479; (TS28, knock-in reporter) PMID:24194600
- Atp13a2: (TS28, knock-in reporter) PMID:24194600
- E4f1: (TS22, RNA in situ) PMID:14681479
- Pi4ka: (TS28, knock-in reporter) PMID:24194600
- Neo1: (TS28, northern) PMID:9264410; (TS28, RT-PCR) PMID:9264410; 1 more
- Ddc: (TS22, RNA in situ) PMID:14681479
- Ptbp2: (TS22, RNA in situ) PMID:14681479; (TS28, western) PMID:27791185
- Mthfd2: (TS22, RNA in situ) PMID:14681479
- Snrpn: (TS23, RNA in situ) PMID:21267068
- Sumo1 (small ubiquitin-like modifier 1): (TS28, knock-in reporter) PMID:24194600
- Nkx3-2: (TS21, knock-in reporter) PMID:21913311; (TS22, RNA in situ) PMID:14681479
- Ica1: (TS28, knock-in reporter) PMID:24194600
- Dap3: (TS25, RNA in situ) PMID:11017876; (TS28, northern) PMID:11017876
- Vwc2: (TS28, RT-PCR) PMID:19852960; (TS28, RT-PCR) PMID:17400546
- Gpx1: (TS21, northern) PMID:8165054; (TS26, northern) PMID:8165054; 6 more
- Clip2: (TS23, RNA in situ) PMID:21267068
- Mga: (TS20, knock-in reporter) PMID:29066359
- Gpx3 (glutathione peroxidase 3): (TS23, RNA in situ) PMID:21267068; (TS22, RNA in situ) PMID:14681479
- Il1r2: (TS28, knock-in reporter) PMID:24194600
- Pccb: (TS28, knock-in reporter) PMID:24194600
- Hadha: (TS22, RNA in situ) PMID:14681479
- Twist2: (TS28, knock-in reporter) PMID:24194600
- Lpcat1 (lysophosphatidylcholine acyltransferase 1): (TS28, knock-in reporter) PMID:24194600
- Muc6: (TS28, RT-PCR) PMID:19110483
- Man1c1: (TS28, northern) PMID:17121831
- Slc20a2 (solute carrier family 20, member 2): (TS28, knock-in reporter) PMID:24194600
- Sebox: (TS28, RT-PCR) PMID:18753614; (TS28, RT-PCR) PMID:22805237
- Csl: (TS22, RNA in situ) PMID:14681479; (TS22, RNA in situ) PMID:17626619
- Galk2: (TS22, RNA in situ) PMID:14681479
- Ifng: (TS28, knock-in reporter) PMID:24194600
- Gpr20: (TS28, knock-in reporter) PMID:24194600
- Tyms: (TS22, RNA in situ) PMID:14681479; (TS28, knock-in reporter) PMID:24194600
- Cotl1: (TS23, RNA in situ) PMID:21267068
- Tmprss11a: (TS28, RT-PCR)
- Efna3 (ephrin A3): (TS22, RNA in situ) PMID:14681479
- Slc25a25: (TS28, knock-in reporter) PMID:24194600
- Hsd3b4: (TS22, RNA in situ) PMID:14681479
- Soat1: (TS23, RNA in situ) PMID:21267068; (TS22, RNA in situ) PMID:14681479
- Atp1b1 (ATPase, Na+/K+ transporting, beta 1 polypeptide): (TS22, RNA in situ) PMID:14681479; (TS23, RNA in situ) PMID:21267068
- Kars1: (TS22, RNA in situ) PMID:14681479
- Septin5: (TS22, RNA in situ) PMID:14681479; (TS28, knock-in reporter) PMID:24194600
- Ksr1: (TS28, RT-PCR) PMID:12133899
- Stx16: (TS28, knock-in reporter) PMID:24194600
- Apbb1: (TS23, RNA in situ) PMID:21267068; (TS22, RNA in situ) PMID:14681479
- Hic1: (TS28, RT-PCR) PMID:21309068
- Fgfbp1: (TS23, RNA in situ) PMID:21267068
- Cldn19: (TS23, RT-PCR) PMID:22275141
- Dnajc14: (TS28, knock-in reporter) PMID:24194600
- Kcnb1: (TS28, knock-in reporter) PMID:24194600
- Pcp4l1: (TS28, knock-in reporter) PMID:24194600
- Pck2: (TS22, RNA in situ) PMID:14681479
- Prdm4: (TS28, knock-in reporter) PMID:24194600
- Fgfr2: (TS22, RNA in situ) PMID:8393815; (TS22, RNA in situ) PMID:14681479
- Fcgbp (Fc fragment of IgG binding protein): (TS28, knock-in reporter) PMID:24194600
- Pank3: (TS28, knock-in reporter) PMID:24194600
- Ntan1 (N-terminal Asn amidase): (TS22, RNA in situ) PMID:14681479
- Mycn: (TS23, RNA in situ) PMID:21267068
- Pbx1: (TS25, RT-PCR) PMID:16971476; (TS21, RT-PCR) PMID:16971476; 3 more
- Barx2: (TS28, knock-in reporter) PMID:24194600; (TS23, RT-PCR) PMID:16971476; 5 more
- Cdh16: (TS23, RNA in situ) PMID:21267068
- Pllp: (TS23, RNA in situ) PMID:21267068
- Suox: (TS22, RNA in situ) PMID:14681479
- Slc9a8: (TS22, RNA in situ) PMID:14681479
- Agk (acylglycerol kinase): (TS22, RNA in situ) PMID:14681479
- Cdc14a: (TS22, RNA in situ) PMID:14681479; (TS28, knock-in reporter) PMID:24194600
- Papss1: (TS22, RNA in situ) PMID:14681479
- Dlx1: (TS22, RNA in situ) PMID:14681479; (TS23, RNA in situ) PMID:21267068
- Asb2: (TS23, RNA in situ) PMID:21267068
- Stx19: (TS28, knock-in reporter) PMID:24194600; (TS28, western) PMID:16420529
- Atp4b (ATPase, H+/K+ exchanging, beta polypeptide): (TS26, immunohistochemistry) PMID:31345929; (TS22, RNA in situ) PMID:14681479; 1 more
